Compound: 3,3'-DIMETHOXYBENZIDINE
Species: Homo sapiens
Database: DGIdb

Targets (5):
- BAZ2B (bromodomain adjacent to zinc finger domain 2B): DTC
- CYP3A4 (cytochrome P450 family 3 subfamily A member 4): DTC
- HSD17B10 (hydroxysteroid 17-beta dehydrogenase 10): DTC
- NFE2L2 (NFE2 like bZIP transcription factor 2): DTC
- RACGAP1 (Rac GTPase activating protein 1): DTC
